Organism: Homo sapiens
Source: Harmonizome
protein subcellular localization evidence scores by manual literature curation

arp2/3 protein complex: ACTR3, ACTR2, ARPC1A, ARPC3, ARPC2, ARPC5
  A stable protein complex that contains two actin-related proteins, Arp2 and Arp3, and five novel proteins (ARPC1-5), and functions in the nucleation of branched actin filaments. (Gene Ontology, GO_0005885)
laminin-11 complex: LAMB2, LAMC1, LAMA5
  A laminin complex composed of alpha5, beta2 and gamma1 polypeptide chains. (Gene Ontology, GO_0043260)
intraciliary transport particle a: IFT43, WDR19, TTC21B, IFT122, IFT140, WDR35
  The smaller subcomplex of the intraciliary transport particle; characterized complexes have molecular weights of 710-760 kDa. (Gene Ontology, GO_0030991)
pseudopodium membrane: RAB25
  The portion of the plasma membrane surrounding a pseudopodium. (Gene Ontology, GO_0031260)
atg12-atg5-atg16 complex: ATG12
  A protein complex required for the expansion of the autophagosomal membrane. In budding yeast, this complex consists of Atg12p, Atg5p and Atg16p. (Gene Ontology, GO_0034274)
growing cell tip: PI4K2A, TRPM1, GRM6
  The region at either end of the longest axis of a cylindrical or elongated cell, where polarized growth occurs. (Gene Ontology, GO_0035838)
tertiary granule: STXBP3, STXBP2, SLC11A1, ADAM8
  A secretory granule that contains cathepsin and gelatinase and is readily exocytosed upon cell activation; found primarily in mature neutrophil cells. (Gene Ontology, GO_0070820)
cdc48p-npl4p-ufd1p aaa atpase complex: FAF1, FAF2, UBXN7, UBXN1
  A multiprotein ATPase complex required for the efficient dislocation of ER-lumenal degradation substrates, and their subsequent proteolysis by the proteasome. In budding yeast, this complex includes Cdc48p, Npl4p and Ufd1p proteins. (Gene Ontology, GO_0034098)
rna polymerase ii transcription repressor complex: LIN52, TBX15
  A protein complex, located in the nucleus, that possesses activity that prevents or downregulates transcription from a RNA polymerase II promoter. (Gene Ontology, GO_0090571)
respiratory chain complex ii: SDHC, SDHA, SDHB, SDHD
  A part of the respiratory chain, containing the four polypeptide subunits of succinate dehydrogenase, flavin-adenine dinucleotide and iron-sulfur. Catalyzes the oxidation of succinate by ubiquinone. Connects the TCA cycle with the respiratory chain. (Gene Ontology, GO_0045273)
host cell synapse: PI4K2A
  The junction between a nerve fiber of one host neuron and another host neuron or muscle fiber or glial cell; the site of interneuronal communication. (Gene Ontology, GO_0044221)
mitochondrial endopeptidase clp complex: CLPX
  A Clp endopeptidase complex located in the mitochondrion. (Gene Ontology, GO_0009841)
cell trailing edge membrane: SCIMP
  The portion of the plasma membrane surrounding the trailing edge of a motile cell. (Gene Ontology, GO_0031257)
extrinsic component of endosome membrane: SNX16, SNX10, SNX5
  The component of an endosome membrane consisting of gene products and protein complexes that are loosely bound to one of its surfaces, but not integrated into the hydrophobic region. (Gene Ontology, GO_0031313)
clathrin-sculpted glutamate transport vesicle membrane: SLC17A7, SYT1, VAMP2, RAB3A
  The lipid bilayer surrounding a clathrin-sculpted glutamate transport vesicle. (Gene Ontology, GO_0060203)
sec61 translocon complex: SSR4, SSR3, ARL6IP1
  A translocon complex that contains a core heterotrimer of conserved alpha, beta and gamma subunits, and may contain additional proteins (translocon-associated proteins or TRAPs); in budding yeast the core proteins are Sec61p, Sbh1p, and Sss1p. The Sec61 translocon complex functions in cotranslational and posttranslational translocation events. (Gene Ontology, GO_0005784)
rad51b-rad51c-rad51d-xrcc2 complex: XRCC2, RAD51D, RAD51C, RAD51B
  A DNA recombinase mediator complex that contains the Rad51 paralogs RAD51B, RAD51C, RAD51D, and XRCC2, or orthologs thereof. (Gene Ontology, GO_0033063)
azurophil granule lumen: DEFA1B, DEFA3, DEFA1
  The volume enclosed by the membrane of an azurophil granule, a primary lysosomal granule found in neutrophil granulocytes that contains a wide range of hydrolytic enzymes and is released into the extracellular fluid. (Gene Ontology, GO_0035578)
succinate dehydrogenase complex (ubiquinone): SDHA, SDHC, SDHB, SDHD
  The enzyme that catalyzes the oxidation of succinate and ubiquinone to fumarate and ubiquinol; involved in aerobic respiration, repressed in anaerobic respiration. (Gene Ontology, GO_0045257)
growth factor complex: IGF1, IGFBP3, IGFBP5
  A protein complex that has growth factor activity. (Gene Ontology, GO_0036454)
mannosyltransferase complex: DPM3, DPM2, DPM1
  A complex that posseses mannosyltransferase activity. (Gene Ontology, GO_0031501)
nuclear rna export factor complex: NXF2B, NXF2, NXF3
  A protein complex that contains two proteins (know in several organisms, including Drosophila, as NXF1 and NXF2) and is required for the export of the majority of mRNAs from the nucleus to the cytoplasm; localized in the nucleoplasm and at both the nucleoplasmic and cytoplasmic faces of the nuclear pore complex; shuttles between the nucleus and the cytoplasm. (Gene Ontology, GO_0042272)
protein c inhibitor-coagulation factor v complex: SERPINA5
  A heterodimeric protein complex that contains protein C inhibitor (SERPINA5) and coagulation factor V (F5); formation of the complex inhibits the serine protease activity of coagulation factor V. (Gene Ontology, GO_0097181)
gamma dna polymerase complex: POLG
  A DNA polymerase complex consisting of a large subunit, responsible for the catalytic activities, and a small accessory subunit. Functions in the replication and repair of mitochondrial DNA. (Gene Ontology, GO_0005760)
rna polymerase i core factor complex: TAF1B
  A RNA polymerase I-specific transcription factor complex that is required for the transcription of rDNA by RNA polymerase I. In yeast the complex consists of Rrn6p, Rrn7p, and Rrn11p. (Gene Ontology, GO_0070860)
protein phosphatase 4 complex: PPP4R2, PPP4C, PPP4R1, PPP4R3A, PPP4R3B
  The complex formed by the catalytic subunit of protein phosphatase 4 plus a regulatory subunit. (Gene Ontology, GO_0030289)
basal cortex: PKD2, MARK2
  The region that lies just beneath the plasma membrane on the basal edge of a cell. (Gene Ontology, GO_0045180)
egg coat: OVGP1
  A specialized extracellular matrix that surrounds the ovum of animals. The egg coat provides structural support and can play an essential role in oogenesis, fertilization and early development. (Gene Ontology, GO_0035805)
fatty acid beta-oxidation multienzyme complex: HADHB, HADHA
  A multienzyme complex possessing three kinds of enzymes that catalyze the chain reactions in the fatty acid beta-oxidation cycle, enoyl-CoA hydratase (ECH), 3-hydroxyacyl-CoA dehydrogenase (HACD), and acetyl-CoA C-acyltransferase (KACT). (Gene Ontology, GO_0036125)
crlf-clcf1 complex: CLCF1, CRLF1
  A heterodimeric protein complex that is composed of cardiotrophin-like cytokine factor 1 (product of the CLCF1 gene) and cytokine receptor-like factor 1 (product of the CRLF gene) and is secreted into the extracellular space. The CRLF-CLCF1 complex is a ligand for the ciliary neurotrophic factor (CNTF) receptor complex. (Gene Ontology, GO_0097058)

Collection: COMPARTMENTS Curated Protein Localization Evidence Scores
